Gene list: Preleukemia
Species: Homo sapiens
Database: Harmonizome dataset DisGeNET Gene-Disease Associations
Link: https://www.disgenet.org/browser/0/1/0/C0033027
Set type: disease
Association: gene-disease associations curated from genetic association studies
Measurement: genetic association by data aggregation from genome-wide association and other genetic association studies

Genes (18):
CBFB, CBL, CD6, CSF2, CXXC5, CYP1B1, EBP, FOXO1, GATA1, HBA1, HBA2, HDAC8, MLLT1, MPL, MYH11, NRAS, THPO, UBASH3B
